NOTCH1
Homo sapiens, Enrichr library Transcription Factor PPIs

Set type: proteins that physically interact with the named protein or belong to its complex

Genes (204):
ADAM17, AKT1, ANAPC1, ANAPC5, ANAPC7, APBA1, APBB1, APP, ARHGEF2, ARIH1, ARIH2, ARMC8, ASCC3, BCL11B, BLOC1S1, CACNA1A, CAMK4, CAND1, CARMIL2, CBL, CCN3, CCT3, CCT6A, CCT8, CCZ1B,
CDC23, CDC27, CHD4, CHUK, CNOT1, CNTN1, CTNNB1, DDX17, DHX15, DHX8, DLL1, DLL3, DLL4, DTX1, DTX2, DTX3, DTX3L, DTX4, DVL1, DVL2, DVL3, EIF3F, EP300, EPN1, ERH,
FBXW7, FRYL, FURIN, GATAD2B, GFI1B, GPS1, GSK3B, GZMB, HCFC1, HCLS1, HDAC1, HEY1, HEY2, HLTF, HTATSF1, IFI16, IKBKB, IKBKG, IKZF1, IKZF2, IKZF3, ILK, IPO5, ITCH, JAG1,
KAT2A, KAT2B, KAT5, KDM1A, KIF2A, KIF3A, KPNB1, LCK, LEF1, LFNG, LIMK2, LRBA, LRCH1, MAML1, MAML2, MAML3, MAPK1, MAU2, MCM3, MCM5, MDM2, MDN1, MED23, MED25, MEF2C,
MFNG, MMS19, MOB1A, NBEA, NCKAP1L, NFKB1, NOTCH2, NOTCH3, NUMB, NUMBL, PARP1, PBRM1, PDS5A, PHF8, PIK3CA, PIK3CG, PIN1, PLSCR3, POFUT1, PPP2CA, PPP2CB, PPP2R1A, PPP2R2A, PPP6R1, PPP6R3,
PRKAA1, PRKDC, PRPF19, PRPF6, PRPF8, PSEN1, PSEN2, PTBP1, PTBP3, RANBP10, RANBP9, RB1, RBBP4, RBM10, RBP3, RBPJ, RBPJL, REL, RELA, RFC1, RFC4, RFNG, RFX1, RIF1, RING1,
RNF2, RNF40, ROCK1, RUNX1, RUNX3, SART1, SERPINE1, SLFN11, SLFN5, SMAD3, SMAD9, SMARCA4, SMARCA5, SMARCC1, SMARCC2, SMARCD3, SMC1A, SMC3, SMCHD1, SNAI1, SNW1, SRRT, STK38, TAB1, TBL1XR1,
TCF12, TNPO1, TOP2B, TRAPPC10, TRAPPC9, TRIM28, TRIM32, UBB, UBC, USP11, USP12P1, USP15, USP7, VAV1, VPS11, VPS39, WDR11, WDR12, WDR48, WDR6, WIZ, WWP1, WWTR1, XIAP, XPO5,
XRCC6, YY1, ZBED4, ZBTB2
